Organism: Caenorhabditis elegans
Source: WormEnrichr library GO Biological Process 2018
Set type: genes annotated to a Gene Ontology biological process

Genes (9):
- M106.7 (DNA-directed RNA polymerase III subunit RPC9)
- rpc-11 (DNA-directed RNA polymerase subunit;TFIIS-type domain-containing protein)
- rpc-25 (DNA-directed RNA polymerase III subunit RPC8)
- snpc-1.1 (snRNA-activating protein complex subunit 1)
- snpc-1.2 (SNAPc (Small Nuclear RNA Activating Complex) homolog)
- snpc-1.3 (SNAPc (Small Nuclear RNA Activating Complex) homolog)
- tbp-1 (TATA-box-binding protein)
- tftc-1 (GTF3C1 extended winged-helix domain-containing protein)
- tftc-3 (TPR_REGION domain-containing protein)

Gene list: transcription from RNA polymerase III promoter (GO:0006383)
